microRNA set: PSKH1
Species: Homo sapiens
Database: miEAA, NPInter mature

microRNAs (6):
hsa-miR-149-3p hsa-miR-155-3p hsa-miR-188-3p hsa-miR-1910-5p hsa-miR-1914-3p hsa-miR-2110
